Set: L-428
Species: Homo sapiens
Database: Harmonizome dataset COSMIC Cell Line Gene CNV Profiles
Set type: cell line
Association: gene-cell line associations by copy number variation of gene across cell lines
Measurement: copy number variation by microarray

High copy number (19):
BCLAF1, PAPOLG, PEX7, SLC35D3, PDE7B, REL, TNFAIP3, PUS10, MAP3K5, MTFR2, LOC100130476, AHI1-DT, MYB, AHI1, STXBP5, SAMD5, STXBP5-AS1, ADGB, MAP7

Low copy number (8):
- CDK11A (cyclin dependent kinase 11A)
- CDK11B (cyclin dependent kinase 11B)
- SLC35E2A (solute carrier family 35 member E2A (pseudogene))
- MMP23A (matrix metallopeptidase 23A (pseudogene))
- ELK2AP (ETS transcription factor ELK2A, pseudogene)
- IGHG1 (immunoglobulin heavy constant gamma 1 (G1m marker))
- ADAM6 (ADAM metallopeptidase domain 6 (pseudogene))
- BTNL3 (butyrophilin like 3)
